Organism: Mus musculus
Source: CellMarker 2.0
Tissue: Pancreas
Condition: Pancreatic tumor

Marker genes (2):
- Cd3e (CD3 antigen, epsilon polypeptide): reported as CD3; experiment (PMID 33158848)
- Ptprc (protein tyrosine phosphatase receptor type C): experiment (PMID 33158848)

Cell type: T cell, Pancreas, Pancreatic tumor
Cell Ontology: CL:0000084
Papers: Epigenetic and Transcriptional Control of the Epidermal Growth Factor Receptor Regulates the Tumor Immune Microenvironment in Pancreatic Cancer. Cancer discovery 2020 (PMID 33158848)
